Organism: Homo sapiens
Source: Enrichr library Rummagene kinases
Set type: gene sets mined from supplementary tables of open-access papers
Resource: https://rummagene.com/

Genes (742):
ALB, TNC, EP300, SETSIP, IL15, PSG3, LOXL2, ISLR, ALDOA, TACSTD2, TBXA2R, SPINT1, FXYD6P3, ADRA2B, VEZF1, MS4A4A, DAG1, ITGB1BP1, ECM2, IL10RA, APC, HGF, JAM3, SPP1, ADAM8,
ANGPTL4, PTPRB, CXCR4, SRGN, FASLG, ARAP2, BAD, PTTG3P, IL1RN, AP1M2, ANGPTL2, WARS1, EIF4E2, PGK1, EVI2A, FLT1, AMMECR1L, PRKCB, C1S, LY96, RPS6KB1, CDC50B, MAF, PDGFC, TBX1,
CD82, THBS1, ID1, PTX3, OCLN, CFP, RGCC, CXCL11, SET, TGFBI, PKM, NDP, EREG, TOM1L1, PTPRM, MYCL, DLG1, CHAD, QKI, FXYD6, CEACAM1, ST14, PKNOX1, CCDC80, WWTR1,
SERPINA1, LTBP4, RUNX1, S1PR1, BRMS1, MGAT5, LRG1, LAMA5, SLC37A1, HSPB1, CLDN1, IL6, PLA2G2A, SNAI1, CALCRL, AGT, DSC2, HIPK2, PCOLCE, LAMA3, SOD1, ZFPM2, EPHB4, BTG1, NME1,
WIPF1, COL6A2, TSPAN1, RAC1, RBM47, MAPK3, ELF3, RTN4, EGFR, KRT1, NOTCH1, THBS4, RBL2, NFKB1, MAP2K1, ITGB1, PPP3R1, SMAD3, CSF2RB, WNT5A, HOXA7, ANPEP, JAM2, PLA2G3, PTGDS,
JAG1, PTTG2, PSG6, CD24, MMP12, CHP1, EDN1, SLIT2, KCNJ8, PSG4, CSPG4, NUCLEOLIN, CDH11, CXCL13, PITX2, AMH, BMP5, PDCD10, PMP22, ITM2A, MMP10, CHRFAM7A, TXNIP, NRP1, CTSL,
VEGFA, MMP3, NFAT5, PSG1, PPP2CB, PLS1, ADGRB3, CEACAM7, ID2, HSPG2, MAP2K4, LGALS1, AAMP, ITGB4, SPOCK3, PIK3R2, ANG, MTDH, DST, SPHK2, EMP3, RBL1, SRF, PLXNC1, TNN,
SERPINF1, RAMP2, COL4A2, CAV1, VAMP8, PLXDC1, LEFTY1, ITGA2, MAPK1, SELE, CAMK2B, SF3A3, CYB561, ZCCHC24, LOX, TPM2, CLEC3B, NAA15, ADAMTS8, PLEKHO1, GJA5, UTS2, RPS27A, HK3, SAMSN1,
AHNAK, SRPX2, NDNF, EPHA1, RAMP1, SCG2, SMAD5, PPP1R16B, NME4, RNH1, TGFB2, MUC1, ERBIN, FBLN5, CUL1, KRT19, PDGFA, PRSS8, RAC2, AKT2, TAL1, PLXND1, HAS1, COL4A6, ITGB8,
FGL2, ITGA8, CXCR3, CDH2, MET, MED1, AKT3, APOD, CXCL12, VAV3, EIF2AK3, CXCL10, ENO2, LAMB3, EPN3, ZC3H12A, FGF9, TGFBR2, PIK3R5, EGLN2, CD2AP, LHFPL6, SRC, GPI, BMP7,
CLDN4, MISP, B3GNT3, FAP, PROM1, CCL13, IGFBP4, F11R, SP1, TCF3, S100A7A, ADAP1, DLC1, PSG9, NRXN1, CCL11, BMPR1A, ROCK2, TEK, MYO1D, DLL4, PTK2, DPYSL3, GPX1, PSG7,
PDCL3, POPDC3, FLI1, ESRP1, HSD17B12, IL18, NF1, SV2B, OAS1, COL4A1, STAT3, ADGRA2, FREM2, GTF2I, MAP3K7, DNAJC14, BMPR1B, MMP9, MYCLP1, DPT, CLIC4, COL6A1, TNFSF10, IL1B, IFNG,
HPSE, NID2, FST, HKDC1, VCAN, COL6A3, TNFRSF1A, CEACAM5, RAB25, MAPKAPK3, ITGB2, CGN, ARHGDIB, KDR, ID4, TRIM39, CDKN1A, SAP130, SNAI2, CNOT10, ZFYVE9, MFAP4, PIK3R6, STAB1, HDAC5,
DDR2, TNXB, FGF18, MRC1, RORB, CCL8, TLR4, VWA2, ADAMTS1, BMP4, ALOX5, RBPJ, MYO5C, ACTG2, CXCR2, ERBB3, EMILIN1, DENR, PYCARD, S100A14, RBX1, SNRPF, SPARC, DENND5A, EPAS1,
FAM174B, ASPN, GATA4, SMAD1, CYBB, CTSK, CIB1, FREM1, ITGAM, GLYR1, BAG2, MTBP, OLFML2B, CRIP2, VASH1, SH3YL1, SERPINH1, CREBBP, CBLC, CDS1, P3H2, C3AR1, ARHGAP32, ABI3BP, TNFRSF12A,
P3H1, HSP90B2P, GPATCH3, MS4A4E, ITGA5, PLCG1, TWIST1, SYNE1, GIMAP4, NR3C1, TNF, SMURF1, SOX9, MCAM, COL5A1, EMCN, ITGA9, HIF1A, NOS2, PDPN, OGN, FOXO4, CST7, TIE1, AGR2,
DDX50, CD46, TMC6, CRISPLD2, HSP90B1, KRAS, EIF4EBP1, HRAS, NRCAM, CDK14, PTGS2, MPDZ, SLC2A1, PROK2, FBP1, NFATC2, CX3CL1, IRF6, ITGB3, TMPRSS4, CD44, EPHB1, MTA1, ZKSCAN5, NR4A1,
SMAD2, PLAUR, TNFSF12, TMPRSS2, IL11, MMP13, LAMA1, COL7A1, HDHD3, COL5A2, CLDN3, EPS8L1, CCL21, ITGB7, PTEN, TFPI2, FOXC2, SMOC1, VEGFB, MMP2, ADM2, COL1A2, RB1, VHL, SORD,
CKMT1B, COL1A1, SLC12A6, PRPF38A, ELOC, AEBP1, ITGA11, TNFSF12-TNFSF13, BMPER, EPCAM, CCR2, SFRP2, GSN, PTTG1, HIPK1, CTSH, EGLN3, HOXA5, CHI3L1, ENO1, PIK3CA, PEBP4, PIK3CG, KLK1, LAMC2,
ACVR1C, PLA2G10, CLU, FGFR4, SHB, BMPR2, GDF15, TF, TPSAB1, CCBE1, ELOB, CCR3, PXDN, PFKFB1, KRT7, S100A7, HAPLN1, IL33R, ITGA3, CEP295, NF2, SEMA3E, SNAI3, ZFYVE16, PLCG2,
CHRNA7, SDC4, ROBO4, VAV2, KISS1, EPHA2, ENPP2, NOS3, ROCK1, SULF1, SACS, CD36, FERMT2, MMP17, FHL1, F3, TFDP1, CEACAM6, ERBB2, NPR1, HUNK, VPS13A, POSTN, ZEB1, FMOD,
SCNN1A, GALNT7, MMP24, THBS2, ADAMTS12, PRF1, DESI1, BNC2, LIFR, CXCL17, PTPRC, KRT14, SPDEF, SMAD4, AGGF1, ITGA7, CLDN7, HDAC3, FBLN1, MTMR14, NAP1L3, HOXB3, ELK3, TGFB1, FNDC3A,
SMURF2, CAMP, MAP2K2, TIMP4, MGP, NRXN3, FGFR3, PSG8, FCF1, CEP170, ECM1, S100A7P3, CDH1, BGN, STAB2, CASP8, ZNF143, DCN, OVOL2, IL1A, CTSV, ADAM9, MS4A6E, PDK1, CTSG,
IGF1, RPS6KB2, ANGPT1, MYLK, NTRK1, DHX16, ACVRL1, CTNNB1, EGFL7, CHD4, C3, GREM1, SPARCL1, JCAD, STAT1, PPP2R1A, ENPEP, CMA1, ENO3, PTGIS, MS4A6A, MMRN2, TMEM100, MMP1, BICC1,
PIK3R1, CHRDL1, PRELP, VSIG4, TFDP3, ATP5IF1, PRSS22, VEGFC, FGF2, COG7, SLC35A3, AGRN, JUN, SLPI, ACVR1, HK2, PPL, TIMP2, EPHB3, PPFIBP2, PRKCZ, FRAS1, VCAM1, ERMP1, TLK2,
CTNND1, RAF1, WNT5B, CYP1B1, FN1, TYMP, COL18A1, SKP1, PFKFB4, VWA1, COL3A1, ITGA6, TPSB2, IGFBP7, FGFR2, PTK2B, USP39, UBA52, EVPL, NDRG1, SRPK2, FGFR1, ECSCR, CDC42, ADAM17,
GIMAP6, PLAU, SSTR2, CALD1, ICAM1, AKT1, SYK, PNPLA6, MYH11, ADAM28, RUNX1T1, CAMK2A, ADGRG1, ANGPT2, SIRT1, INHBE, PECAM1, PALM2AKAP2, HOXB13, CCL5, PRR15L, FBN2, MEOX2, CXADR, CHP2,
TNS1, TIMP1, SERPINE1, CAVIN1, LAMA4, TNMD, SERPING1, MED23, LAD1, FSTL1, GRHL2, SMAD9, ADGRB1, TJP3, SPINK5, EGF, NR4A3, MMP14, CD163, PDGFRB, SH2B3, VIM, ADAM15, THY1, KDM1A,
SETD2, TWIST2, ILK, PKN1, TNFSF13, SMC3, LLGL2, AREG, CDKN2A, COMP, RORA, DICER1, BCAS1, AKAP12, FLT4, FBN1, ITGA1, HEG1, APOE, SERINC5, SOX2, PIK3CD, RRAS, CAMK2D, EMILIN3,
CD34, CNN1, EDC3, NRP2, AQP1, ETV4, GZMK, LAMC1, ACHE, CDH13, TNXA, CKMT1A, LUM, INHBA, ZEB2, RHOA, RELN

Gene list: PMC9035872-DataSheet 2.xlsx-MET V SES-Minaei Et Al Supplementary Data Sheet 2 MET
Study: PMC9035872
